Organism: Homo sapiens
Source: Harmonizome dataset TISSUES Experimental Tissue Protein Expression Evidence Scores
Set type: tissue
Association: protein-tissue associations by integrating evidence from experimental studies
Measurement: association by data aggregation

Genes (109):
TMSB4XP8 TMSB4X SERPINE2 RTN4 PGAM4 PTX3 RPL39 RPS15A NPM1 RPL41 LDHA RPL36A EEF2 SERPINE1 CCL2 RPL34 RPL32 RPL30 POSTN TGFBI RPL27A PGAM1 EML6 RPLP1 RPLP0
NUP210L CCN2 RPS13 RPS11 RPS16 HSPA8 RPS7 RPS6 RPS5 RPS9 RPS8 RPL28 RPL24 RPL27 RPL23 COL3A1 HSPA5 RPS27A RPS15 RPS19 RPS18 SNX22 VIM COL1A1 RPS26P6
RPL17 RPL11 PLEKHA7 SRPX TPT1 CALM2 RPS28 RPS29 SNX32 CKAP4 OAZ1 RPL8 RPL9 RPL6 RPL4 RPL5 RACK1 RPS23 RPS25 RPS24 ENO1 RPL17P9 RPL18A MGP TIMP1
TUBA1A YBX1 UBA52 COL1A2 RPL37A RPS26 FTH1 S100A11 RHOA RBFOX2 RPL37 P4HB MYL6 LGALS1 FN1 EIF1 RPS3A KIF23 CD63 SPARC EFEMP1 ANXA5 S100A10 B2M IGFBP7
H2AZ1 TMSB10 MYL12A MMP1 FSTL1 UBB UBC ANXA1 MYL6B

Gene set: vascular bundle
A strand of primary conductive plant tissue consisting essentially of xylem and phloem. (BRENDA Tissue and Enzyme Source Ontology, BTO_0001429)
